GO term: 4-oxoproline reductase activity
Species: Rattus norvegicus
Database: Gene Ontology annotations
Description: Catalysis of the reaction: 4-hydroxy-L-proline + NAD+ = 4-oxoproline + NADH + H+.
Identifier: GO:0016617
Synonyms: hydroxy-L-proline oxidase activity
Parent terms: is a oxidoreductase activity, acting on the CH-OH group of donors, NAD or NADP as acceptor
Aspect: molecular function
Evidence codes: EXP inferred from experiment; IEA electronic annotation; ISO sequence orthology

Genes annotated directly (1):
- Bdh2 (3-hydroxybutyrate dehydrogenase 2): enables, EXP PMID:35150746; IEA; ISO
